Structure: molar enamel organ
Species: Mus musculus
Database: Alliance of Genome Resources curated wild-type expression
Identifier: EMAPA:32880
Parent terms: is a enamel organ; part of molar epithelium
Child terms with annotated genes: lower jaw molar enamel organ (115); upper jaw molar enamel organ (24)
Aspect: anatomical structure

Genes expressed here (109):
- Eif3i (eukaryotic translation initiation factor 3, subunit I): (TS27, immunohistochemistry) PMID:22260994
- Itga6 (integrin alpha 6): (TS22, immunohistochemistry) PMID:8834471
- Nhs (NHS actin remodeling regulator): (TS26, immunohistochemistry) PMID:19447104
- Wnt5a (WNT family member 5A): (TS27, RNA in situ) PMID:12591596
- Cldn2 (claudin 2): (TS27, RNA in situ) PMID:17075866
- Nectin3 (nectin cell adhesion molecule 3): (TS27, RNA in situ) PMID:21038445
- Lama1 (laminin, alpha 1): (TS28, immunohistochemistry) PMID:21038445
- Sox2 (SRY (sex determining region Y)-box 2): (TS26, immunohistochemistry) PMID:22835638; (TS27, immunohistochemistry) PMID:22835638; 7 more
- Lamb3 (laminin, beta 3): (TS27, immunohistochemistry) PMID:8081888
- Notch1 (notch 1): (TS27, RNA in situ) PMID:12591596
- Rspo1 (R-spondin 1): (TS26, RNA in situ) PMID:24616052
- Map2k1 (mitogen-activated protein kinase kinase 1): (TS22, RNA in situ) PMID:23239958
- Xbp1 (X-box binding protein 1): (TS27, RNA in situ) PMID:32758541; (TS27, immunohistochemistry) PMID:32758541
- Foxj1 (forkhead box J1): (TS26, immunohistochemistry) PMID:18723525; (TS27, immunohistochemistry) PMID:18723525
- Trp63 (transformation related protein 63): (TS23, immunohistochemistry) PMID:16410075; (TS26, immunohistochemistry) PMID:16410075
- Orai1 (ORAI calcium release-activated calcium modulator 1): (TS27, immunohistochemistry) PMID:26178077; (TS28, immunohistochemistry) PMID:26178077
- Fhl2 (four and a half LIM domains 2): (TS22, immunohistochemistry) PMID:22461197
- Fgf4 (fibroblast growth factor 4): (TS22, RNA in situ) PMID:21246660; (TS22, RNA in situ) PMID:11091071
- Ppp3cb (protein phosphatase 3, catalytic subunit, beta isoform): (TS27, immunohistochemistry) PMID:22984995; (TS28, immunohistochemistry) PMID:22984995
- Slit1 (slit guidance ligand 1): (TS28, RNA in situ) PMID:12591596
- Ern1 (endoplasmic reticulum to nucleus signalling 1): (TS27, immunohistochemistry) PMID:32758541; (TS27, RNA in situ) PMID:32758541
- Axin2 (axin 2): (TS28, knock-in reporter) PMID:19653310; (TS22, RNA in situ) PMID:21246660
- Hspa5 (heat shock protein family A (Hsp70) member 5): (TS27, immunohistochemistry) PMID:32758541
- Foxi3 (forkhead box I3): (TS27, RNA in situ) PMID:23441037; (TS25, RNA in situ) PMID:23441037; 1 more
- Sox11 (SRY (sex determining region Y)-box 11): (TS22, RNA in situ) PMID:26864488
- Rspo2 (R-spondin 2): (TS26, RNA in situ) PMID:24616052
- Numb (NUMB endocytic adaptor protein): (TS27, immunohistochemistry) PMID:23841055
- Mir363 (microRNA 363): (TS22, RNA in situ) PMID:22753148
- Itgb1 (integrin beta 1 (fibronectin receptor beta)): (TS26, RT-PCR) PMID:23722005; (TS27, RT-PCR) PMID:23722005
- Id3 (inhibitor of DNA binding 3): (TS27, RNA in situ) PMID:7655079
- Sfrp2 (secreted frizzled-related protein 2): (TS24, RNA in situ) PMID:9739103
- Hey1 (hairy/enhancer-of-split related with YRPW motif 1): (TS25, RNA in situ) PMID:29155305; (TS24, RNA in situ) PMID:29155305; 1 more
- Vcan (versican): (TS22, immunohistochemistry) PMID:31034318
- Hspg2 (perlecan (heparan sulfate proteoglycan 2)): (TS27, RT-PCR) PMID:23722005; (TS26, RT-PCR) PMID:23722005; 1 more
- Capn2 (calpain 2): (TS26, immunohistochemistry) PMID:19683220; (TS26, RT-PCR) PMID:19683220; 4 more
- Gapdh (glyceraldehyde-3-phosphate dehydrogenase): (TS26, RNA in situ) PMID:18228199
- Cemip2 (cell migration inducing hyaluronidase 2): (TS27, RNA in situ) PMID:37449307
- Evc2 (EvC ciliary complex subunit 2): (TS22, RNA in situ) PMID:23239958
- Homer2 (homer scaffolding protein 2): (TS28, immunohistochemistry) PMID:32070057; (TS27, immunohistochemistry) PMID:32070057; 2 more
- Kdf1 (keratinocyte differentiation factor 1): (TS22, RNA in situ) PMID:40739677
- Wnt6 (WNT family member 6): (TS22, RNA in situ) PMID:10415363; (TS27, RNA in situ) PMID:12591596; 1 more
- Enam (enamelin): (TS28, immunohistochemistry) PMID:21038445; (TS26, RNA in situ) PMID:23630450
- Scube3 (signal peptide, CUB domain, EGF-like 3): (TS24, RNA in situ) PMID:17258941
- Ercc3 (excision repair cross-complementing rodent repair deficiency, complementation group 3): (TS22, RNA in situ) PMID:23239958
- Chrna7 (cholinergic receptor, nicotinic, alpha polypeptide 7): (TS28, knock-in reporter) PMID:22666322; (TS26, knock-in reporter) PMID:22666322
- Bmp4 (bone morphogenetic protein 4): (TS27, RNA in situ) PMID:12591596; (TS22, RNA in situ) PMID:21246660
- Wnt10b (WNT family member 10B): (TS23, RNA in situ) PMID:10415363
- Tjp1 (tight junction protein 1): (TS28, immunohistochemistry) PMID:21038445
- Rb1 (RB transcriptional corepressor 1): (TS27, RNA in situ) PMID:22300525; (TS24, RNA in situ) PMID:22300525
- Pitrm1 (pitrilysin metallepetidase 1): (TS23, RNA in situ) PMID:19877269; (TS22, RNA in situ) PMID:19877269
- Ptma (prothymosin alpha): (TS24, RNA in situ) PMID:8866647; (TS22, RNA in situ) PMID:8866647
- Dlx6 (distal-less homeobox 6): (TS24, RNA in situ) PMID:11180832
- Cast (calpastatin): (TS24, immunohistochemistry) PMID:19683220; (TS24, RT-PCR) PMID:19683220; 3 more
- Wnt3 (WNT family member 3): (TS23, RNA in situ) PMID:10415363
- Wnt10a (WNT family member 10A): (TS27, RNA in situ) PMID:12591596
- Cldn10 (claudin 10): (TS27, RNA in situ) PMID:17075866
- Orai2 (ORAI calcium release-activated calcium modulator 2): (TS25, immunohistochemistry) PMID:26178077
- Nfkbia (nuclear factor of kappa light polypeptide gene enhancer in B cells inhibitor, alpha): (TS22, RNA in situ) PMID:23239958
- Krt14 (keratin 14): (TS28, immunohistochemistry) PMID:21038445
- Amelx (amelogenin, X-linked): (TS27, RNA in situ) PMID:21246660
- Slit2 (slit guidance ligand 2): (TS23, RNA in situ) PMID:11520671
- Klf10 (Kruppel-like transcription factor 10): (TS27, immunohistochemistry) PMID:26310138; (TS28, immunohistochemistry) PMID:26310138; 1 more
- Pcna (proliferating cell nuclear antigen): (TS28, immunohistochemistry) PMID:26310138; (TS27, immunohistochemistry) PMID:26310138
- Homer3 (homer scaffolding protein 3): (TS28, immunohistochemistry) PMID:32070057; (TS28, RNA in situ) PMID:32070057; 2 more
- Lfng (LFNG O-fucosylpeptide 3-beta-N-acetylglucosaminyltransferase): (TS24, RNA in situ) PMID:10704873; (TS26, RNA in situ) PMID:10704873; 2 more
- Fzd6 (frizzled class receptor 6): (TS22, RNA in situ) PMID:10415363
- Cyp26a1 (cytochrome P450, family 26, subfamily a, polypeptide 1): (TS26, RNA in situ) PMID:11744378
- Dlx4 (distal-less homeobox 4): (TS24, RNA in situ) PMID:11180832
- Cldn4 (claudin 4): (TS27, RNA in situ) PMID:17075866
- Ambn (ameloblastin): (TS26, RNA in situ) PMID:23630450
- Mki67 (antigen identified by monoclonal antibody Ki 67): (TS26, immunohistochemistry) PMID:16410075
- Irf6 (interferon regulatory factor 6): (TS22, RNA in situ) PMID:23239958
- Cdkn1a (cyclin dependent kinase inhibitor 1A): (TS27, RNA in situ) PMID:12591596
- Dspp (dentin sialophosphoprotein): (TS27, RNA in situ) PMID:29155305; (TS27, RNA in situ) PMID:21246660; 1 more
- Shh (sonic hedgehog signaling molecule): (TS26, RNA in situ) PMID:29155305; (TS25, immunohistochemistry) PMID:18572160; 7 more
- Lgr4 (leucine-rich repeat-containing G protein-coupled receptor 4): (TS22, RNA in situ) PMID:24616052
- Tbx1 (T-box 1): (TS25, RNA in situ) PMID:18572158; (TS26, RNA in situ) PMID:18572158; 1 more
- Eif2ak3 (eukaryotic translation initiation factor 2 alpha kinase 3): (TS27, RNA in situ) PMID:32758541
- Rps6ka6 (ribosomal protein S6 kinase A6): (TS22, RNA in situ) PMID:24416220
- Krt5 (keratin 5): (TS23, immunohistochemistry) PMID:16410075; (TS27, immunohistochemistry) PMID:29684584; 1 more
- Ascl5 (achaete-scute family bHLH transcription factor 5): (TS27, immunohistochemistry) PMID:30426815; (TS22, RNA in situ) PMID:30426815; 2 more
- Dsp (desmoplakin): (TS28, immunohistochemistry) PMID:21038445
- Ppp3r1 (protein phosphatase 3, regulatory subunit B, alpha isoform (calcineurin B, type I)): (TS27, immunohistochemistry) PMID:22984995; (TS28, immunohistochemistry) PMID:22984995
- Nectin2 (nectin cell adhesion molecule 2): (TS28, RNA in situ) PMID:21038445; (TS27, RNA in situ) PMID:21038445
- Ror2 (receptor tyrosine kinase-like orphan receptor 2): (TS27, RNA in situ) PMID:21246660
- Pgk1 (phosphoglycerate kinase 1): (TS26, RNA in situ) PMID:18228199
- Bmp7 (bone morphogenetic protein 7): (TS22, RNA in situ) PMID:11091071
- Capn1 (calpain 1): (TS24, RT-PCR) PMID:19683220; (TS22, RT-PCR) PMID:19683220; 4 more
- Bmp2 (bone morphogenetic protein 2): (TS22, RNA in situ) PMID:11091071
- Ano1 (anoctamin 1, calcium activated chloride channel): (TS26, RNA in situ) PMID:19059364
- Homer1 (homer scaffolding protein 1): (TS28, immunohistochemistry) PMID:32070057; (TS27, immunohistochemistry) PMID:32070057; 2 more
- Cdh1 (cadherin 1): (TS27, immunohistochemistry) PMID:30426815; (TS23, immunohistochemistry) PMID:8619966; 2 more
- Dag1 (dystroglycan 1): (TS26, RT-PCR) PMID:23722005; (TS27, RT-PCR) PMID:23722005
- Ppp3ca (protein phosphatase 3, catalytic subunit, alpha isoform): (TS27, immunohistochemistry) PMID:22984995; (TS28, immunohistochemistry) PMID:22984995
- Nectin1 (nectin cell adhesion molecule 1): (TS28, RNA in situ) PMID:21038445; (TS27, immunohistochemistry) PMID:21038445
- Slc10a7 (solute carrier family 10 (sodium/bile acid cotransporter family), member 7): (TS26, RNA in situ) PMID:31191616
- Nectin4 (nectin cell adhesion molecule 4): (TS28, RNA in situ) PMID:21038445; (TS27, RNA in situ) PMID:21038445
- Has3 (hyaluronan synthase 3): (TS28, RNA in situ) PMID:27289075; (TS26, RNA in situ) PMID:27289075; 2 more
- Atf6 (activating transcription factor 6): (TS27, immunohistochemistry) PMID:32758541; (TS27, RNA in situ) PMID:32758541
- Rps6ka1 (ribosomal protein S6 kinase A1): (TS22, RNA in situ) PMID:24416220
- Msx2 (msh homeobox 2): (TS26, RNA in situ) PMID:23630450
- Wnt4 (WNT family member 4): (TS22, RNA in situ) PMID:10415363
- Rspo4 (R-spondin 4): (TS26, RNA in situ) PMID:24616052
- Lgr6 (leucine-rich repeat-containing G protein-coupled receptor 6): (TS26, RNA in situ) PMID:24616052
- Pitx2 (paired-like homeodomain transcription factor 2): (TS27, RNA in situ) PMID:18082678
- Wnt7b (WNT family member 7B): (TS22, RNA in situ) PMID:10415363
- Sparc (secreted acidic cysteine rich glycoprotein): (TS27, RNA in situ) PMID:2440898
- Dlx2 (distal-less homeobox 2): (TS24, RNA in situ) PMID:11180832
- Dlx5 (distal-less homeobox 5): (TS24, RNA in situ) PMID:11180832

Further genes annotated to more specific terms (96):
- Agrn (agrin)
- Alcam (activated leukocyte cell adhesion molecule)
- Alpl (alkaline phosphatase, liver/bone/kidney)
- Apcdd1 (adenomatosis polyposis coli down-regulated 1)
- Becn1 (beclin 1, autophagy related)
- Bmpr1a (bone morphogenetic protein receptor, type 1A)
- Bmpr1b (bone morphogenetic protein receptor, type 1B)
- Bmpr2 (bone morphogenetic protein receptor type 2)
- Bnc2 (basonuclin zinc finger protein 2)
- Brd9 (bromodomain containing 9)
- Bsg (basigin)
- Cav1 (caveolin 1, caveolae protein)
- Ccn2 (cellular communication network factor 2)
- Cdh3 (cadherin 3)
- Cldn1 (claudin 1)
- Col18a1 (collagen, type XVIII, alpha 1)
- Col4a1 (collagen, type IV, alpha 1)
- Col4a2 (collagen, type IV, alpha 2)
- Col4a5 (collagen, type IV, alpha 5)
- Col4a6 (collagen, type IV, alpha 6)
- Cpne7 (copine VII)
- Ctnnb1 (catenin beta 1)
- Dab1 (disabled 1)
- Dact2 (dishevelled-binding antagonist of beta-catenin 2)
- Dlx3 (distal-less homeobox 3)
- Dmp1 (dentin matrix protein 1)
- Dnaja1 (DnaJ heat shock protein family (Hsp40) member A1)
- Eda (ectodysplasin-A)
- Edar (ectodysplasin-A receptor)
- Egfl6 (EGF-like-domain, multiple 6)
- Epas1 (endothelial PAS domain protein 1)
- Fam20c (FAM20C, golgi associated secretory pathway kinase)
- Fras1 (Fraser extracellular matrix complex subunit 1)
- Frem1 (Fras1 related extracellular matrix protein 1)
- Hif1a (hypoxia inducible factor 1, alpha subunit)
- Hsp90aa1 (heat shock protein 90, alpha (cytosolic), class A member 1)
- Hspa8 (heat shock protein family A (Hsp70) member 8)
- Irx1 (Iroquois homeobox 1)
- Itgb5 (integrin beta 5)
- Jup (junction plakoglobin)
- Kdr (kinase insert domain protein receptor)
- Klf4 (Kruppel-like transcription factor 4 (gut))
- Lama2 (laminin, alpha 2)
- Lama5 (laminin, alpha 5)
- Lamb1 (laminin B1)
- Lamb2 (laminin, beta 2)
- Lamc1 (laminin, gamma 1)
- Lamc3 (laminin gamma 3)
- Lef1 (lymphoid enhancer binding factor 1)
- Lin28a (lin-28 homolog A)
- Lin28b (lin-28 homolog B)
- Map1lc3a (microtubule-associated protein 1 light chain 3 alpha)
- Mdk (midkine)
- mt-Atp6 (ATP synthase 6, mitochondrial)
- Myc (Myc proto-oncogene, bHLH transcription factor)
- Nid1 (nidogen 1)
- Nid2 (nidogen 2)
- Npnt (nephronectin)
- Ntn1 (netrin 1)
- Ntn4 (netrin 4)
- Nucleolin (nucleolin multifunctional protein)
- Papln (papilin, proteoglycan-like sulfated glycoprotein)
- Pcdhga12 (protocadherin gamma subfamily A, 12)
- Pdgfra (platelet derived growth factor receptor, alpha polypeptide)
- Pdgfrb (platelet derived growth factor receptor, beta polypeptide)
- Pdlim7 (PDZ and LIM domain 7)
- Pkp1 (plakophilin 1)
- Prnp (prion protein)
- Rell2 (RELT-like 2)
- Reln (reelin)
- Rpl21 (ribosomal protein L21)
- Sack1h (scaffolding CK1 anchoring protein H)
- Satb2 (special AT-rich sequence binding protein 2)
- Sdc1 (syndecan 1)
- Sdc2 (syndecan 2)
- Set (SET nuclear proto-oncogene)
- Slc20a1 (solute carrier family 20, member 1)
- Slc2a1 (solute carrier family 2 (facilitated glucose transporter), member 1)
- Slc2a2 (solute carrier family 2 (facilitated glucose transporter), member 2)
- Slc34a2 (solute carrier family 34 (sodium phosphate), member 2)
- Smoc1 (SPARC related modular calcium binding 1)
- Smoc2 (SPARC related modular calcium binding 2)
- Sulf1 (sulfatase 1)
- Tjp2 (tight junction protein 2)
- Tmsb10 (thymosin beta 10)
- Tmsb4x (thymosin, beta 4, X chromosome)
- Tnfrsf19 (tumor necrosis factor receptor superfamily, member 19)
- Tor1aip2 (torsin A interacting protein 2)
- Traf1 (TNF receptor-associated factor 1)
- Traf2 (TNF receptor-associated factor 2)
- Traf3 (TNF receptor-associated factor 3)
- Traf4 (TNF receptor associated factor 4)
- Traf6 (TNF receptor-associated factor 6)
- Tuft1 (tuftelin 1)
- Vwa1 (von Willebrand factor A domain containing 1)
- Vwc2 (von Willebrand factor C domain containing 2)
